Organism: Homo sapiens
Source: ENCODE eCLIP, as collected in the RBP Gene Set Collection v1.0
Content: genes whose RNA carries reproducible eCLIP peaks of the protein in the named cell line

Bound RNAs (762):
AAMP, AARS1, ABCF1, ABHD17A, ABHD5, ACAP3, ACIN1, ACLY, ACP1, ACSL3, ACTN4, ADAMTS14, ADAMTSL4, ADSS2, AFG3L1P, AFTPH, AGPAT4, AGRN, AIG1, AKR1A1, AKT2, ALAS2, ALYREF, AMPD2, ANAPC5,
ANKHD1, ANKHD1-DT, ANKHD1-EIF4EBP3, ANKIB1, ANKRD9, AP2B1, APBB3, APH1A, ARFGAP1, ARFGAP2, ARGLU1, ARHGAP4, ARHGEF12, ARID1A, ARID3A, ARID4B, ARK2N, ARL4A, ARL6IP4, ARPC4-TTLL3, ARPP19, ASH1L, ASIC4, ATAD3B, ATAD5,
ATF5, ATP13A3, ATP1B3, ATP5F1A, ATP5F1B, ATP5F1E, ATP5MG, ATP5PO, ATP6V1A, ATP6V1B2, ATP6V1F, ATP8B2, ATXN2L, B2M, BAHD1, BAZ2A, BCAN-AS2, BCL2L2-PABPN1, BIRC6, BLTP1, BMI1, BRD2, BRIX1, BTAF1, BTNL9,
BUB1B, BUB1B-PAK6, BUB3, C1QBP, C2orf42, C6orf62, CALM2, CALU, CAPZA1, CARS1, CASC3, CBFA2T3, CBX5, CCAR1, CCDC9, CCNK, CCNL1, CCNL2, CCS, CD46, CD63, CDC45, CDCA8, CDK10, CDK17,
CDK19, CDK2, CDK5RAP3, CENPT, CEPT1, CERS5, CFL1, CHCHD2, CHD1, CHD2, CHML, CHMP5, CHPF2, CIRBP, CLIC1, CLK1, CMPK1, CNBP, CNOT9, COA4, COA5, COIL, COPA, COPB1, COPG1,
COX5A, COX6B1, CPEB1, CPNE7, CPSF6, CPSF7, CRELD1, CRKL, CSDE1, CSTF3, CTSD, CTTN, D2HGDH, DAZAP1, DCAF16, DCAF6, DCAF8, DCTN6, DDAH2, DDB1, DDX17, DDX21, DDX3X, DDX42, DDX5,
DDX55, DDX6, DENND4B, DENND5A, DEPDC1B, DGCR8, DHX33, DIP2A, DKC1, DMTF1, DMTN, DMXL2, DNAH14, DNM2, DONSON, DROSHA, DVL1, DYNC1H1, DYNC1LI2, E2F1, E2F4, EBLN3P, EBP, EDC4, EEF1E1,
EEF1E1-BLOC1S5, EEF2, EGFL7, EHBP1L1, EI24, EID1, EIF1, EIF2B5, EIF3B, EIF4A2, EIF4G2, ELAPOR2, ELOVL5, EMC1, EMD, ENO1, EP400, EPM2AIP1, ERAP1, ERH, ESRRA, EWSR1, FADS1, FADS3, FAM120A,
FAM178B, FAM193B, FAM216A, FAM53C, FANCD2, FAR1, FASTKD1, FBXL5, FBXO7, FGFR3, FHL3, FLVCR1, FNIP1, FOXJ3, FRYL, FTH1, FUBP1, FUS, G3BP2, GABARAPL2, GABPB1-AS1, GABRE, GADD45GIP1, GALNT12, GAR1,
GARS1, GATA1, GATA2, GATA2-AS1, GATAD2B, GCC2, GCN1, GDI1, GET4, GGT7, GHITM, GLS, GMCL1, GOLGA3, GOLGA8A, GOLGA8B, GOLIM4, GPBP1L1, GPCPD1, GPI, GRIPAP1, GSE1, GTPBP2, GYPC, H2AC6,
H2AZ2, H2BC21, HAGHL, HBG1, HDAC1, HDAC6, HDAC7, HEMGN, HERC1, HEXIM1, HINT1, HIRA, HJURP, HM13, HMBOX1, HMGA1, HMGCS1, HMGXB3, HNRNPA0, HNRNPC, HNRNPD, HNRNPDL, HNRNPH1, HNRNPH3, HNRNPM,
HNRNPU, HOXB3, HOXB7, HOXB9, HP1BP3, HSPA1B, HSPA5, HSPA9, HSPD1, ICAM5, IDI1, IER2, IFNGR1, ILF3, INPP5E, INPPL1, IPO5, IQCE, IQGAP3, IRAK1, IRF2BP2, ISYNA1, ITGA2B, ITPRID2, IVNS1ABP,
JAG2, JUND, KANTR, KAT2A, KEL, KHDC4, KIAA0319L, KIF14, KIFC1, KLF11, KLHL17, KMT2C, KNTC1, KPNB1, KRIT1, LARP1B, LCOR, LDB1, LEPR, LIG1, LIN9, LINC00938, LINC01029, LINC02878, LPIN1,
LRIF1, LSS, LTAP1, LTBP4, LUC7L, LUC7L2, LZTR1, MACF1, MACROH2A1, MAD2L1, MAFG, MAGEA1, MAGEF1, MAN2A2, MAP4K4, MAP4K5, MAPK1, MAPK1IP1L, MAPK8IP3, MAPRE3, MARCHF6, MAT2A, MATR3, MAVS, MAZ,
MCL1, MCM3, MCTS2, MDH2, MDM2, MDM4, MED13L, MGME1, MIB1, MICALL2, MICOS10, MICOS10-NBL1, MIR142HG, MIR17HG, MIR3667HG, MIRLET7A1HG, MKRN1, MLLT10, MMADHC, MOB1B, MOGS, MORF4L2, MPP1, MRPS18B, MRPS25,
MSH5-SAPCD1, MSL1, MSL2, MSN, MTA2, MTATP6P1, MTCH1, MTF2, MTREX, MVD, MXD3, MYC, MYL4, MYSM1, NAA10, NACA, NAP1L1, NAP1L4, NARF, NBL1, NCAPG, NCAPG2, NDUFB5, NDUFB9, NDUFS6,
NDUFV1, NDUFV2, NFATC2IP, NFIC, NFRKB, NKTR, NMD3, NME3, NONO, NORAD, NPEPPS, NPLOC4, NR2C1, NRDC, NSD2, NSD3, NSUN2, NUCLEOLIN, NUP153, NUP205, NUP50, OAT, OAZ1, OCIAD1, ODC1,
OGA, OGT, OPN3, OSTC, P2RY1, PABPC4, PABPN1, PAK6, PAN3, PANK2, PANX2, PCBD2, PCF11, PCGF3-AS1, PCNX3, PDCD10, PDCD4, PDCD6, PDCD6-AHRR, PDCD6IP, PDHA1, PDS5A, PDXDC1, PFKFB4, PFKP,
PFN1, PGGHG, PHF1, PHPT1, PIAS4, PICALM, PIEZO1, PIKFYVE, PKM, PKP3, PLCG1, PNISR, POLR2B, POLR2G, PPID, PPIL2, PPP1R12A, PPP1R12C, PPP2R2A, PPP3R1, PPP5C, PPP6R3, PRAME, PRDX3, PRDX6,
PRELID3B, PRKAR2B, PRP4K, PRPF19, PRPF40A, PRRC1, PRRC2B, PSMB1, PSMC3IP, PSMD12, PSMD13, PSMD3, PSMD5, PSMG3, PTBP2, PTCD3, PTGES3, PTMA, PTP4A1, PTPN12, PTPRA, PYGL, QSER1, QSOX2, R3HDM1,
RAB12, RAB14, RAB18, RAB24, RAB35, RABGGTB, RALGDS, RANBP1, RARS1, RASSF1, RBM10, RBM14, RBM14-RBM4, RBM22, RBM39, RC3H1, RCC1, RCC2, RCOR1, RECQL4, REPIN1, REX1BD, RGL2, RHAG, RHOBTB3,
RHOT2, RIOK3, RLF, RNF145, RNF24, RNF44, RNPEP, RNPS1, RPA2, RPL12, RPL21, RPLP0, RPN2, RPS17, RPS21, RPS29, RSKR, RSRC2, RSRP1, RTN4, SACM1L, SAMD5, SAMSN1, SAPCD1, SBNO1,
SCD, SDHA, SEC24A, SEC31A, SEC61G, SELENOH, SELENOI, SEMA4C, SEMA7A, SERPINF1, SETD5, SF1, SFT2D2, SFXN1, SIRAL2, SIRT7, SKIC3, SLC12A4, SLC20A1, SLC22A4, SLC22A5, SLC25A3, SLC25A36, SLC25A37, SLC2A1,
SLC37A3, SLC38A2, SLC38A5, SLC39A7, SLC40A1, SLC5A6, SLC6A8, SLC71A2, SMAP2, SMARCC2, SMARCD2, SMC4, SMCHD1, SMG7, SMPD4BP, SNHG12, SNHG26, SNHG29, SNHG3, SNHG32, SNORD99, SNRNP40, SNRNP70, SNRPE, SPAG5,
SPG7, SPTA1, SQLE, SQSTM1, SREBF2, SREK1, SRPK1, SRRM1, SRRM2, SRSF11, SRSF2, SRSF3, SRSF4, SRSF5, SRSF6, SS18L1, STAM, STAT3, STAT5A, STAT5B, STT3A, STX16, STX16-NPEPL1, STX2, STXBP5,
SUB1, SUCO, SUGP2, SUN1, SUZ12, TAF1, TAF15, TAF7, TAOK2, TARS1, TBL1XR1, TBX1, TCERG1, TCIRG1, TCP1, TENT4A, TERF2IP, TFB2M, TFRC, TGIF1, THOC1, THOC2, THRA, THRAP3, TIA1,
TIAL1, TJAP1, TLE5, TM9SF2, TMBIM1, TMEM181, TMEM259, TMEM41B, TMEM81, TMX2, TNFSF9, TNKS, TNPO2, TNPO3, TOP2A, TOR1AIP1, TPP2, TPT1, TRA2A, TRAFD1, TRAPPC2, TRAPPC6B, TRAPPC8, TRIB2, TRIM25,
TRIM28, TRIM33, TRIM52, TRMT2A, TROAP, TRPM7, TSNAX, TSNAX-DISC1, TTC17, TTC21B, TTLL3, TUBA1B, TUBA1C, TXLNG, TXNIP, U2SURP, UAP1, UBAC1, UBALD2, UBAP2L, UBE2E3, UBE2G2, UBE2V2, UBP1, UBQLN1,
UBR4, UBR5, UBXN7, UHMK1, ULK1, USP10, USP14, USP22, USP34, USP48, UVRAG, VAMP2, VAPA, VARS2, VDAC3, VEGFA, VPS13D, VWDE, WAC, WDR45B, WDR48, WEE1, WNK1, WSB1, WTAP,
XBP1, XIST, XKR3, XPO1, XRCC5, YTHDC1, YTHDF1, YWHAH, YY1-DT, ZBED6, ZBTB35, ZBTB7B, ZC3H11A, ZC3H7A, ZDHHC18, ZFAND5, ZFC3H1, ZFP36L1, ZFPM1, ZMYM3, ZMYM6, ZMYND8, ZNF146, ZNF207, ZNF217,
ZNF24, ZNF276, ZNF316, ZNF451, ZNF655, ZNF692, ZNF706, ZNF707, ZNF775, ZRANB2, ZUP1, ZWINT

RNA-binding protein and cell line: ZC3H11A K562
